Organism: Homo sapiens
Source: Harmonizome dataset GO Cellular Component Annotations 2025
Set type: cellular component
Association: gene-cellular component associations from curated gene annotations
Measurement: association by literature curation

Genes (1):
SEC61G

Set: Ssh1 translocon complex
A translocon complex that contains a core heterotrimer of alpha, beta and gamma subunits, and may contain additional proteins (translocon-associated proteins or TRAPs); in budding yeast the core proteins are Ssh1p, Sbh2p, and Sss1p. The Ssh1 translocon complex is involved in the cotranslational pathway of protein transport across the ER membrane, and recognizes proteins bearing strongly hydrophobic signal sequences. (Gene Ontology, GO_0071261)
Link: http://amigo.geneontology.org/amigo/term/GO:0071261
